16166618-SuppTable5
Homo sapiens, Harmonizome dataset GeneSigDB Published Gene Signatures

Study: PMID:16166618
Link: http://genesigdb.org/genesigdb/signaturedetail.jsp?signatureId=16166618-SuppTable5
Set type: PubMedID
Association: gene-PubMedID associations by PubMedID of publication reporting gene signature
Measurement: association by data aggregation

Genes (74):
- MMP12 (matrix metallopeptidase 12)
- DNAJC5B (DnaJ heat shock protein family (Hsp40) member C5 beta)
- CLN8 (CLN8 transmembrane ER and ERGIC protein)
- CCR5 (C-C motif chemokine receptor 5)
- SDC2 (syndecan 2)
- DAB2 (DAB adaptor protein 2)
- SLC39A11 (solute carrier family 39 member 11)
- NFIA (nuclear factor I A)
- SPP1 (secreted phosphoprotein 1)
- GSR (glutathione-disulfide reductase)
- CHKA (choline kinase alpha)
- CELSR1 (cadherin EGF LAG seven-pass G-type receptor 1)
- CADPS2 (calcium dependent secretion activator 2)
- TDRD9 (tudor domain containing 9)
- ATP6V0D2 (ATPase H+ transporting V0 subunit d2)
- EPB41L5 (erythrocyte membrane protein band 4.1 like 5)
- CYGB (cytoglobin)
- CLEC5A (C-type lectin domain containing 5A)
- GATM (glycine amidinotransferase)
- SLC19A3 (solute carrier family 19 member 3)
- WWTR1 (WW domain containing transcription regulator 1)
- GCLC (glutamate-cysteine ligase catalytic subunit)
- TGFBR1 (transforming growth factor beta receptor 1)
- PIR (pirin)
- ASRGL1 (asparaginase and isoaspartyl peptidase 1)
- RPS17 (ribosomal protein S17)
- FAM20C (FAM20C golgi associated secretory pathway kinase)
- PRXL2A (peroxiredoxin like 2A)
- SLC26A11 (solute carrier family 26 member 11)
- DNASE2B (deoxyribonuclease 2 beta)
- SECTM1 (secreted and transmembrane 1)
- MYOZ1 (myozenin 1)
- KCNJ5 (potassium inwardly rectifying channel subfamily J member 5)
- TREM2 (triggering receptor expressed on myeloid cells 2)
- CXADR (CXADR cell adhesion molecule)
- NONO (non-POU domain containing octamer binding)
- THBS1 (thrombospondin 1)
- SELPLG (selectin P ligand)
- BCL2L11 (BCL2 like 11)
- CYP1B1 (cytochrome P450 family 1 subfamily B member 1)
- ADGRE1 (adhesion G protein-coupled receptor E1)
- PDE4B (phosphodiesterase 4B)
- CCL20 (C-C motif chemokine ligand 20)
- NR4A2 (nuclear receptor subfamily 4 group A member 2)
- FCN1 (ficolin 1)
- RGS2 (regulator of G protein signaling 2)
- BASP1 (brain abundant membrane attached signal protein 1)
- ARHGAP24 (Rho GTPase activating protein 24)
- IGF1 (insulin like growth factor 1)
- BCAT1 (branched chain amino acid transaminase 1)
- ENPP5 (ectonucleotide pyrophosphatase/phosphodiesterase family member 5)
- C2 (complement C2)
- NPM1 (nucleophosmin 1)
- ITIH5 (inter-alpha-trypsin inhibitor heavy chain 5)
- TEX14 (testis expressed 14, intercellular bridge forming factor)
- TPBG (trophoblast glycoprotein)
- FLT1 (fms related receptor tyrosine kinase 1)
- RND3 (Rho family GTPase 3)
- CSTB (cystatin B)
- RAB11FIP5 (RAB11 family interacting protein 5)
- CD69 (CD69 molecule)
- CCL2 (C-C motif chemokine ligand 2)
- OASL (2'-5'-oligoadenylate synthetase like)
- PLA2G7 (phospholipase A2 group VII)
- FGR (FGR proto-oncogene, Src family tyrosine kinase)
- SLC7A11 (solute carrier family 7 member 11)
- RPS6KA2 (ribosomal protein S6 kinase A2)
- CAMP (cathelicidin antimicrobial peptide)
- GBP2 (guanylate binding protein 2)
- ITSN1 (intersectin 1)
- PDGFD (platelet derived growth factor D)
- TMEM273 (transmembrane protein 273)
- PLEKHB1 (pleckstrin homology domain containing B1)
- HSD11B1 (hydroxysteroid 11-beta dehydrogenase 1)
